pillar of the anterior semicircular canal
Danio rerio, Alliance of Genome Resources curated wild-type expression

Pillar of the semicircular canal around whose perimeter runs the anterior semicircular canal.

Identifier: ZFA:0007054
Synonyms: anterior hub of the semicircular canal; anterior pillar; anterior pillar of the semicircular canal
Parent terms: is a pillar of the semicircular canal; part of anterior semicircular canal
Aspect: zebrafish anatomy

Genes expressed here (2):
- scn1bb (sodium channel, voltage-gated, type I, beta b): (Larval:Day 5, immunohistochemistry) PMID:19020043
- vcanb (versican b): (Larval:Day 4, RNA in situ) PMID:31180326
